Organism: Homo sapiens
Source: ChEA3 tissue library, upper GI
Content: genes co-expressed with the factor in samples of this tissue

Co-expressed genes (300):
PCDHB1, NPM1P40, PRRG3, CACNA1A, SCIN, RPGRIP1, LCMT2, RIC8B, SDC3, PPM1N, ZNHIT1, DCD, PIAS2, AC006509.7, NHSL1, FADS3, SYT14, SLC2A4, ZNF26, ZNF397, TPH1, HEPACAM, GPM6A, RP11-325O24.5, PARD6B,
ZNF268, MYOG, SCYL3, L2HGDH, RP11-290O12.1, GABBR2, TTC39C, SHOX, ZNF280B, RP11-38O23.4, PLCE1, RP11-93O17.2, GSTM3, MIA2, CTD-2062F14.2, GBP1P1, RP11-229P13.2, KCNJ3, MSR1, GCNT4, RIT1, FAM107A, SLC60A2P1, SRGAP1, WIPF3,
SLC3A1, PLD5, SPATA17, PCNX2, TRABD2A, RP11-354K4.1, ME2, NTNG1, NABP1, ZNF70, USP8, TRIM41, SINHCAFP3, PLEKHA3, TIMM50, GDPGP1, PCDHGA10, MIXL1, CHST12, NR6A1, GTF2IP13, PAX5, APOOL, ZNF7, CCNI2,
SLX4IP, KLLN, SLC30A7, PPARA, OSBPL6, BICC1, AC008810.1, AL135745.1, RP11-484L7.1, SULT1A1, RP11-617J18.1, MMAB, HNRNPA1P54, PLA2G4C, RP11-179A10.2, BTN3A2, RP11-113I24.1, CNNM2, MTHFD2P1, ADAM17, KLHL34, TMTC3, YIPF4, SLC24A2, PDGFA,
ARHGEF26, SLC13A5, DPPA4, MAFF, MTND1P23, CDIN1, SIX3, ZNF414, TTC19, RP5-994D16.11, CARD8, ZBTB20, RP11-694O4.1, HMGN1P14, HSPA4, SPATA4, ATAD3C, GSTO2, FOXP1, FBXL18, RP11-154D6.2, CPEB1, PTGIR, AVL9, CAMK2B,
MACC1, WDR43, ARID3A, PRCP, CHST5, FGF8, RPSAP48, RP11-628J14.1, GRIN2A, KIAA1210, AC109486.1, PGBD4, TMEM106B, ZNF426, GPR85, ST8SIA1, USF1, ZNF100, FGF23, MTO1, MIX23, TFDP2, VENTX, LRTM1, OR9Q1,
RDH11, LRRC69, ZNF302, CDH6, HS3ST1, BTBD9, CPB1, RNASEH2B, RIC3, COL8A1, IREB2, DCUN1D3, MAB21L3, GJD2, UBE2W, IL5RA, AP1B1P1, BCDIN3D, NCALD, ORC6, SAG, LMOD3, WDPCP, GIGYF1, SHISA2,
CRB1, SRSF6, TNRC6B, SLITRK2, PTEN, RP11-24B13.2, CADPS, PSMB9, KAT7, SRGAP2B, ZSWIM1, ATP5F1A, B3GAT2, SENP2, BCORP1, HS3ST3B1, AC008914.1, SENP5, AC000367.1, CD47, MIMS1, UBTFL9, FCRL5, ESRRB, BAP1,
ZNF688, TTC39B, ASB8, RP5-928E24.4, CNKSR2, ZNF83, RP11-217O12.1, SOCS2, BMPR1B, COX7B, APOBEC3D, EYA1, FSIP2, FBXO15, PLA2R1, CTD-2299E8.1, SSH1, NMD3, CHMP3, SPTLC3, MLLT3, ADH6, RGS16, RILPL1, TMEM212,
FGF12, MMS22L, OPHN1, IGHVII-30-43, DPP6, TTC7B, EMX2, TRIM72, RGS12, ASB3, BTBD7P1, BROX, CNOT7, RP4-569D19.5, SCLY, UBXN6, GRAMD4P3, EFR3B, STXBP3, ZNF121, UGT2B11, SCAND2P, GPX1, CCDC169, KCNJ15,
SPP2, MRPS23, ZBTB8A, RPAP2, C2CD3, ZNF774, XAF1, TOX4, TTPAL, REL, RP3-455H14.1, PPM1K, ZBTB8B, CYP46A1, RNF152, HOOK3, ASTN2, WNT3, CEACAMP3, AC073476.1, GNRHR2, RBM22P2, SLC25A48, ANKRD1, OR4K11P,
GMFB, REXO1L1P, ZSCAN30, HAGH, ITGAX, OPN5, TPTE2P3, SLC35G6, ZNF527, LYPD4, NAA11, TULP4, PA2G4P1, TMEM45A, SPG7, HLA-DQA1, FBXO33, CCDC122, CYSLTR1, SHISA9, TBC1D8B, AC131056.6, RAD52, CFAP69, LCLAT1

Transcription factor: NEUROD2 (neuronal differentiation 2)
